GO term: heme catabolic process
Species: Saccharomyces cerevisiae S288C
Database: Gene Ontology annotations
Description: The chemical reactions and pathways resulting in the breakdown of heme, any compound of iron complexed in a porphyrin (tetrapyrrole) ring.
Identifier: GO:0042167
Synonyms: haem catabolic process; haem catabolism; heme breakdown; heme catabolism; heme degradation
Parent terms: is a porphyrin-containing compound catabolic process; is a heme metabolic process; is a pigment catabolic process
Aspect: biological process
Evidence codes: IBA biological aspect of ancestor; IMP mutant phenotype

Genes annotated directly (1):
- HMX1 (Hmx1p): involved in, IMP PMID:12840010; IBA
